Compound: CILENGITIDE
Species: Homo sapiens
Database: DGIdb

Targets (5):
- BCL2 (BCL2 apoptosis regulator): NCI
- ITGA5 (integrin subunit alpha 5): TdgClinicalTrial
- ITGAV (integrin subunit alpha V): inhibitor; ChEMBL, DTC, TALC, TdgClinicalTrial
- ITGB3 (integrin subunit beta 3): inhibitor; ChEMBL, DTC, TALC, TdgClinicalTrial
- ITGB5 (integrin subunit beta 5): inhibitor; ChEMBL, TALC, TdgClinicalTrial
